Phenotype: Colitis
Species: Homo sapiens
Database: Human Phenotype Ontology gene annotations
Description: Colitis refers to an inflammation of the colon and is often used to describe an inflammation of the large intestine (colon, cecum and rectum). Colitides may be acute and self-limited or chronic, and broadly fit into the category of digestive diseases.
Identifier: HP:0002583
Parent terms: is a Inflammation of the large intestine
Child terms with annotated genes: Enterocolitis (35); Focal active colitis (1); Pancolitis (5); Chronic colitis (17); Unusual infectious colitis (1)

Genes with this phenotype in their diseases (36):
- BACH2 (BACH transcriptional regulator 2): immunodeficiency 60 (OMIM:618394)
- BCL10 (BCL10 immune signaling adaptor): immunodeficiency 37 (OMIM:616098, 1/1)
- CARMIL2 (capping protein regulator and myosin 1 linker 2): severe combined immunodeficiency due to CARMIL2 deficiency (OMIM:618131, 1/7)
- CASP10 (caspase 10): Autoimmune lymphoproliferative syndrome (ORPHA:3261, very rare)
- CIITA (class II major histocompatibility complex transactivator): MHC class II deficiency (OMIM:209920)
- ELF4 (E74 like ETS transcription factor 4): autoinflammatory syndrome, familial, X-linked, Behcet-like 2 (OMIM:301074, 1/3)
- FAS (Fas cell surface death receptor): Autoimmune lymphoproliferative syndrome (ORPHA:3261, very rare)
- FASLG (Fas ligand): Autoimmune lymphoproliferative syndrome (ORPHA:3261, very rare)
- FCHO1 (FCH and mu domain containing endocytic adaptor 1): immunodeficiency 76 (OMIM:619164, 1/5)
- FERMT1 (FERM domain containing kindlin 1): Kindler epidermolysis bullosa (ORPHA:2908, frequent)
- FOXP3 (forkhead box P3): Immune dysregulation-polyendocrinopathy-enteropathy-X-linked syndrome (ORPHA:37042, very rare)
- GPIHBP1 (glycosylphosphatidylinositol anchored high density lipoprotein binding protein 1): hyperlipoproteinemia, type 1D (OMIM:615947, occasional)
- HPS1 (HPS1 biogenesis of lysosomal organelles complex 3 subunit 1): Hermansky-Pudlak syndrome 1 (OMIM:203300)
- IL10RA (interleukin 10 receptor subunit alpha): inflammatory bowel disease 28 (OMIM:613148, 1/1)
- IRF4 (interferon regulatory factor 4): immunodeficiency 131 (OMIM:621097, 1/6)
- ITGAV (integrin subunit alpha V): immune dysregulation, neurodevelopmental defects, and colitis (OMIM:621375, 2/2)
- IVNS1ABP (influenza virus NS1A binding protein): immunodeficiency 70 (OMIM:618969)
- LRBA (LPS responsive beige-like anchor protein): combined immunodeficiency due to LRBA deficiency (OMIM:614700, 1/5)
- LYN (LYN proto-oncogene, Src family tyrosine kinase): autoinflammatory disease, systemic, with vasculitis (OMIM:620376, 2/2)
- NCF4 (neutrophil cytosolic factor 4): granulomatous disease, chronic, autosomal recessive, cytochrome b-positive, type 3 (OMIM:613960, 1/1)
- PIK3CD (phosphatidylinositol-4,5-bisphosphate 3-kinase catalytic subunit delta): immunodeficiency 14b, autosomal recessive (OMIM:619281, 1/1)
- PIK3CG (phosphatidylinositol-4,5-bisphosphate 3-kinase catalytic subunit gamma): immunodeficiency 97 with autoinflammation (OMIM:619802, 1/1)
- POLA1 (DNA polymerase alpha 1, catalytic subunit): X-linked reticulate pigmentary disorder (OMIM:301220, 9/14)
- PRF1 (perforin 1): Familial hemophagocytic lymphohistiocytosis (ORPHA:540, occasional)
- PSTPIP1 (proline-serine-threonine phosphatase interacting protein 1): pyogenic arthritis-pyoderma gangrenosum-acne syndrome (OMIM:604416, 1/1)
- RTEL1 (regulator of telomere elongation helicase 1): dyskeratosis congenita, autosomal recessive 5 (OMIM:615190, occasional)
- SHARPIN (SHANK associated RH domain interactor): autoinflammation with episodic fever and immune dysregulation (OMIM:620795, 1/2)
- SKIC2 (SKI2 subunit of superkiller complex): trichohepatoenteric syndrome 2 (OMIM:614602, 4/4); Trichohepatoenteric syndrome (ORPHA:84064, occasional)
- SKIC3 (SKI3 subunit of superkiller complex): Trichohepatoenteric syndrome (ORPHA:84064, occasional)
- STX11 (syntaxin 11): Familial hemophagocytic lymphohistiocytosis (ORPHA:540, occasional)
- STXBP2 (syntaxin binding protein 2): Familial hemophagocytic lymphohistiocytosis (ORPHA:540, occasional); familial hemophagocytic lymphohistiocytosis 5 (OMIM:613101, 1/1)
- SYK (spleen associated tyrosine kinase): immunodeficiency 82 with systemic inflammation (OMIM:619381, 4/6)
- TNFAIP3 (TNF alpha induced protein 3): autoinflammatory syndrome, familial, Behcet-like 1 (OMIM:616744, 2/11)
- UNC13D (unc-13 homolog D): Familial hemophagocytic lymphohistiocytosis (ORPHA:540, occasional)
- XIAP (X-linked inhibitor of apoptosis): X-linked lymphoproliferative disease due to XIAP deficiency (OMIM:300635); X-linked lymphoproliferative disease due to XIAP deficiency (ORPHA:538934, occasional)
- ZAP70 (zeta chain of T cell receptor associated protein kinase 70): autoimmune disease, multisystem, infantile-onset, 2 (OMIM:617006, 1/2); Combined immunodeficiency due to ZAP70 deficiency (ORPHA:911, occasional)

Further genes annotated to more specific terms (53):
- ABCD1 (ATP binding cassette subfamily D member 1)
- ACADVL (acyl-CoA dehydrogenase very long chain)
- ATP7A (ATPase copper transporting alpha)
- CARD11 (caspase recruitment domain family member 11)
- CARD8 (caspase recruitment domain family member 8)
- COPZ1 (coat protein complex I subunit zeta 1)
- CYBC1 (cytochrome b-245 chaperone 1)
- DCLRE1B (DNA cross-link repair 1B)
- DEF6 (DEF6 guanine nucleotide exchange factor)
- DKC1 (dyskerin pseudouridine synthase 1)
- DOCK11 (dedicator of cytokinesis 11)
- DOCK2 (dedicator of cytokinesis 2)
- ECE1 (endothelin converting enzyme 1)
- EDN3 (endothelin 3)
- EDNRB (endothelin receptor type B)
- ELANE (elastase, neutrophil expressed)
- ERBB2 (erb-b2 receptor tyrosine kinase 2)
- ERBB3 (erb-b2 receptor tyrosine kinase 3)
- FCN3 (ficolin 3)
- FH (fumarate hydratase)
- GDNF (glial cell derived neurotrophic factor)
- GPR35 (G protein-coupled receptor 35)
- IL10RB (interleukin 10 receptor subunit beta)
- IL37 (interleukin 37)
- IL6 (interleukin 6)
- INAVA (innate immunity activator)
- MAP3K7 (mitogen-activated protein kinase kinase kinase 7)
- MASP2 (MBL associated serine protease 2)
- MMADHC (metabolism of cobalamin associated D)
- MST1 (macrophage stimulating 1)
- MYH11 (myosin heavy chain 11)
- NLRC4 (NLR family CARD domain containing 4)
- NOD2 (nucleotide binding oligomerization domain containing 2)
- NOP10 (NOP10 ribonucleoprotein)
- NRTN (neurturin)
- OPLAH (5-oxoprolinase, ATP-hydrolysing)
- PIGY (phosphatidylinositol glycan anchor biosynthesis class Y)
- PLCG2 (phospholipase C gamma 2)
- RET (ret proto-oncogene)
- RFXANK (regulatory factor X associated ankyrin containing protein)
- SEMA3C (semaphorin 3C)
- SEMA3D (semaphorin 3D)
- SEMA4D (semaphorin 4D)
- SLC37A4 (solute carrier family 37 member 4)
- SMO (smoothened, frizzled class receptor)
- SPOUT1 (SPOUT domain containing methyltransferase 1)
- SREBF1 (sterol regulatory element binding transcription factor 1)
- STAT1 (signal transducer and activator of transcription 1)
- TCF4 (transcription factor 4)
- TGFB1 (transforming growth factor beta 1)
- TRAF3 (TNF receptor associated factor 3)
- TTC7A (tetratricopeptide repeat domain 7A)
- WAS (WASP actin nucleation promoting factor)
